Organism: Rattus norvegicus
Source: Gene Ontology annotations
Aspect: biological process
Evidence codes: ISO sequence orthology

Genes annotated directly (1):
- Ahcy (adenosylhomocysteinase): acts upstream of or within, ISO

GO term: S-methylmethionine cycle
A cyclic series of interconversions involving S-methyl-L-methionine, S-adenosyl-L-homocysteine, S-adenosyl-L-methionine, L-homocysteine, and L-methionine. Converts the methionine group of adenosylmethionine back to free methionine, and may serve regulate the cellular adenosylmethionine level.
Identifier: GO:0033528
Parent terms: is a S-methylmethionine metabolic process
